Organism: Homo sapiens
Source: miEAA, miRPathDB GO Biological process mature

microRNAs (1):
hsa-miR-6782-5p

microRNA set: negative regulation of protein targeting to membrane
